Structure: hermaphrodite-specific
Species: Caenorhabditis elegans
Database: WormBase anatomy annotations
Description: cells or anatomical parts specific to the hermaphrodite sex
Identifier: WBbt:0005758
Parent terms: is a Sex specific entity; part of hermaphrodite
Child terms with annotated genes: ccDR (169); ccDL (169); hermaphrodite gonad (4000); VC neuron (1099); spermatheca (961); uterine muscle (420); rectum (2737); vulval muscle (1305); vulva (1470); ventral uterine precursor (15); dorsal uterine precursor (5); oocyte (2410); hyp7 syncytium hermaphrodite (2)
Further genes annotated only to more specific terms: 8418

Genes expressed here (3):
- Y62H9A.3 (putative secreted effector protein): enriched, WBPaper00048690; WBPaper00050231
- ule-4 (UPF0375 protein ule-4): enriched, WBPaper00026629; WBPaper00050231
- sdz-27 (SKN-1 Dependent Zygotic transcript): enriched, WBPaper00026629; WBPaper00050231

Genes expressed here: enriched, WBPaper00026629 (74):
acs-2 asp-8 C04G2.10 C14F11.4 catp-3 cey-2 cfh-1 clec-209 cnp-2 cpg-3 cpg-9 cri-3 cyts-1 D1086.3 ddn-1 ddx-19 dkc-1 F36A2.3 F45D11.1 F45D11.14 F45D11.4 F56A4.4 far-2 fasn-1 fbf-1
fib-1 gld-1 gtnt-42 H12I13.6 H17B01.2 hach-1 ima-2 irld-53 ketn-1 lbp-2 let-268 mcm-4 mcm-5 mcm-7 mct-1 npp-9 orc-1 perm-4 pes-8 pgl-1 phb-2 ppw-2 R02F2.4 rnr-2 rpoa-2
ruvb-2 skpo-1 skpt-1 str-267 T05F1.2 T14B4.8 T22B7.3 T22D1.3 tsp-10 ttn-1 ttr-14 ulp-5 unk-1 vap-2 W01A8.6 W03F9.4 W05F2.3 Y18D10A.11 Y19D10A.16 Y19D10A.5 Y45G12C.3 Y51H7C.1 Y51H7C.13 Y73F4A.1

Genes expressed here: enriched, WBPaper00048690 (121):
ZC84.6, npr-27, ttm-2, C35A5.6, F45D3.2, tag-290, gmeb-2, W06D4.3, Y106G6D.8, F38B7.2, F44A6.3, clpr-2, C05A9.2, F54E7.6, cgt-1, Y38H6C.23, C05C9.1, eol-1, C06E4.2, kri-1, srsx-6, clh-3, T25B9.3, K07F5.12, fbxb-101,
zipt-2.1, F14F8.14, C45G9.6, fbn-1, F35E12.10, mina-1, frpr-5, T28A11.22, twk-11, ZK418.7, E04F6.8, fax-1, lron-1, math-44, tyra-2, T03F1.6, cyp-13A1, nas-13, ZK1320.13, T03F6.4, ceh-1, tsp-13, B0361.4, K03H9.3, oac-59,
skr-17, C25F9.2, taf-11.2, Y39H10B.2, fbxb-37, ZC455.1, mcp-1, C03B1.14, C50B8.4, C05B5.5, wht-6, dsl-6, ZK250.2, lec-7, grl-21, W01C9.1, sptf-1, Y41C4A.12, K04F10.2, dsl-5, C10A4.7, hex-5, frpr-1, Y39A3B.1, set-32,
T21D12.7, let-383, Y87G2A.2, srz-56, pha-4, W01C9.2, srt-25, C49F5.5, smz-2, T12E12.6, egl-13, swt-3, F56C9.8, cfz-2, lin-3, C37C3.11, pals-34, glb-3, cal-1, fbxc-58, Y55F3BR.2, ahr-1, dzpr-1, nhr-213, ztf-30,
taf-7.1, H12D21.10, acr-11, F23C8.8, vamp-8, Y62H9A.1, F28H1.1, dbd-14, sqr-1, Y7A5A.2, K04A8.1, gcy-31, igcm-4, octr-1, fbxa-47, slc-36.3, agns-1, let-522, F23F1.2, C54E4.4, itx-1

Genes expressed here: enriched, WBPaper00050231 (64):
- acox-1.3 (Acyl-coenzyme A oxidase acox-1.3)
- acox-1.4 (Acyl-coenzyme A oxidase acox-1.4)
- B0513.4 (Transposase)
- C08A9.10 (DUF19 domain-containing protein)
- C08A9.11 (pseudo)
- C17G1.2 (uncharacterized protein)
- C27C12.3 (Serine/threonine-protein kinase ATR)
- C32B5.6 (Resolvase/invertase-type recombinase catalytic domain-containing protein)
- C35B1.4 (uncharacterized protein)
- C40C9.3 (DUF19 domain-containing protein)
- C40H1.7 (Fungal lipase-type domain-containing protein;Lipase_3 domain-containing protein)
- C50E3.12 (uncharacterized protein)
- C50E3.13 (uncharacterized protein)
- C53B7.2 (TIL domain-containing protein)
- ceh-60 (Homeobox protein ceh-60)
- cest-3 (Carboxylic ester hydrolase)
- cht-3 (Chitinase-like protein C25A8.4)
- D1054.10 (DUF1525 domain-containing protein)
- D1086.10 (DUF281 domain-containing protein;Salivary glue protein Sgs-3-like)
- D1086.11 (DUF19 domain-containing protein)
- D1086.6 (DUF19 domain-containing protein)
- D1086.7 (CW domain-containing protein)
- E02H4.6 (non-specific serine/threonine protein kinase)
- E02H9.7 (uncharacterized protein)
- efn-3 (Ephrin RBD domain-containing protein)
- ent-2 (Equilibrative nucleoside transporter 3)
- F07G6.10 (Saposin B-type domain-containing protein)
- F10G2.4 (uncharacterized protein)
- F14H3.4 (uncharacterized protein)
- F15E6.6 (Xanthine dehydrogenase)
- F22F4.5 (DUF4265 domain-containing protein)
- F31F6.2 (uncharacterized protein)
- F31F6.3 (uncharacterized protein)
- F40G12.11 (Glutamic acid-rich protein)
- F43D2.2 (pseudo)
- F53H4.2 (DUF19 domain-containing protein)
- F55B11.2 (DUF19 domain-containing protein)
- F55B11.3 (DUF19 domain-containing protein)
- F57C2.4 (Toxin)
- fbxb-67 (F-box domain-containing protein)
- fbxb-7 (F-box domain-containing protein)
- H11L12.1 (Telomerase-binding protein EST1A)
- K07A1.6 (TIL domain-containing protein)
- K10C2.8 (DUF19 domain-containing protein)
- nep-4 (Peptidase M13 C-terminal domain-containing protein)
- nos-2 (Nanos-type domain-containing protein)
- pzf-1 (Paired zinc finger protein 1)
- R03G8.6 (Aminopeptidase)
- rgs-9 (Regulator of G-protein signaling rgs-9)
- T05E7.1 (BAAT_C domain-containing protein)
- T12B5.15 (uncharacterized protein)
- ttr-34 (TransThyretin-Related family domain)
- ule-1 (Chitin-binding type-2 domain-containing protein)
- ule-2 (Uterine Lumin Expressed/locailized)
- ule-3 (Uterine Lumin Expressed/locailized)
- ule-5 (Uterine Lumin Expressed/locailized)
- vit-2 (Vitellogenin-2)
- W02D9.7 (uncharacterized protein)
- Y49F6C.8 (Mediator of RNA polymerase II transcription subunit 21)
- Y57G11B.5 (DUF19 domain-containing protein)
- Y62H9A.4 (DUF4362 domain-containing protein)
- ZK105.1 (T20D4.11-like domain-containing protein)
- ZK177.1 (uncharacterized protein)
- ZK813.7 (Neuropeptide-Like Protein)
